Gene group: Acid-amino acid ligases (AALIG)
Species: Drosophila melanogaster
Database: FlyBase gene groups
Identifier: FBgg0000839
Parent terms: subgroup of Carbon-nitrogen ligases (CNLIG)

Members (18):
Gclc TTLL1A TTLL6A TTLL4A TTLL6B TTLL1B Fpgs2 TTLL12 TTLL3B Gss1 TTLL3A Ppcs Fpgs1 TTLL4B Paics TTLL5 Gss2 TTLL15
